Set: Low serum estradiol levels
Species: Homo sapiens
Database: Enrichr library DisGeNET
Set type: genes associated with a disease
Resource: https://www.disgenet.org

Genes (27):
- BMP15 (bone morphogenetic protein 15)
- CTDP1 (CTD phosphatase 1)
- CYB5A (cytochrome b5 type A)
- CYP17A1 (cytochrome P450 family 17 subfamily A member 1)
- DCAF17 (DDB1 and CUL4 associated factor 17)
- DHH (desert hedgehog signaling molecule)
- DMRT3 (doublesex and mab-3 related transcription factor 3)
- FSHB (follicle stimulating hormone subunit beta)
- FSHR (follicle stimulating hormone receptor)
- GATA4 (GATA binding protein 4)
- LEP (leptin)
- LEPR (leptin receptor)
- LMNA (lamin A/C)
- MAP3K1 (mitogen-activated protein kinase kinase kinase 1)
- NR0B1 (nuclear receptor subfamily 0 group B member 1)
- NR5A1 (nuclear receptor subfamily 5 group A member 1)
- NUP107 (nucleoporin 107)
- POR (cytochrome p450 oxidoreductase)
- PSMC3IP (PSMC3 interacting protein)
- SOX9 (SRY-box transcription factor 9)
- SPIDR (scaffold protein involved in DNA repair)
- SRY (sex determining region Y)
- VAMP7 (vesicle associated membrane protein 7)
- WT1 (WT1 transcription factor)
- WWOX (WW domain containing oxidoreductase)
- ZFPM2 (zinc finger protein, FOG family member 2)
- ZMPSTE24 (zinc metallopeptidase STE24)
